Disease: FICUS syndrome
Species: Homo sapiens
Database: Alliance of Genome Resources disease annotations
Description: An autosomal recessive intellectual developmental disorder characterized by dysmorphic facial features, impaired intellectual development, and multisystem features including cardiovascular, urogenital, skeletal, gastrointestinal, and ophthalmologic abnormalities that has material basis in homozygous mutation in the LSM1 gene on chromosome 8p11.
Identifier: DOID:0070793
Synonyms: facial dysmorphism, impaired intellectual development, and cardiac, urogenital, and skeletal anomalies; FICUS
Parent terms: is a autosomal recessive intellectual developmental disorder; is a bone development disease; is a heart disease; is a Facies; is a Urogenital Abnormalities
Evidence codes: IAGP association of genotype and phenotype

Associated genes (1):
- LSM1 (LSM1 homolog, mRNA degradation associated): implicated, IAGP
